# negative regulation of transcription from RNA polymerase II promoter by glucose (GO:0061987)

Organism: Homo sapiens
Source: miEAA, GO Annotations indirect mature

microRNAs (12):
hsa-miR-1185-1-3p, hsa-miR-1185-2-3p, hsa-miR-124-3p, hsa-miR-1290, hsa-miR-187-3p, hsa-miR-199a-3p, hsa-miR-200a-3p, hsa-miR-3167, hsa-miR-335-5p, hsa-miR-450a-1-3p, hsa-miR-6716-5p, hsa-miR-876-5p
